Laminin interactions
Homo sapiens, Harmonizome dataset Reactome Pathways 2014

Link: http://www.reactome.org/PathwayBrowser/#/R-HSA-3000157
Set type: pathway

Genes (23):
COL18A1, HSPG2, ITGA1, ITGA2, ITGA3, ITGA6, ITGA7, ITGAV, ITGB1, ITGB4, LAMA1, LAMA2, LAMA3, LAMA4, LAMA5, LAMB1, LAMB2, LAMB3, LAMC1, LAMC2, LAMC3, NID1, NID2
